# 22q11.2 duplication syndrome ORPHA:1727

Organism: Homo sapiens
Source: Enrichr library Orphanet Augmented 2021
Set type: genes associated with a disease
Resource: http://www.orphadata.org/

Genes (101):
SLC25A10 FOXA1 TEAD3 NRARP PKN3 PITX1 AMH PAX9 TP73 B4GALT2 MAPK15 HOXC8 MCIDAS MAPK12 DLX2 LHX6 TMEM54 CNOT12 MYLK2 CGB7 ARHGEF16 CIMAP1D RAET1G DNAAF3 RHBDF1
TEAD4 CTXN1 TRAP1 NHERF2 PITX3 KIF7 KMT5A NR2F6 SIX5 SIX2 KAZALD1 MTSS2 PAK4 TMEM52 PHKA1 LRP5 IRX5 CCNO RGS9BP NXN IRX3 PACSIN3 DYNC2I2 HOXA11 HES4
ATAD3A JAG2 FZD9 NR2F2 NOC2L HOXC6 ATP2A1 SIX1 DOCK6 DNAAF5 NHSL3 GJD3 HOXC13 SCRIB CYSRT1 HOXC9 SLC4A11 CASKIN2 GOLGA2P7 CSNK1E EPHB4 ALX4 SP6 HOXC5 TFAP2A
PLEKHH3 GTF2IRD1 SIX4 SOX18 DVL1 CLUH FOXO6 LAMA5 ZNF205 OSR2 RASIP1 HOXC10 WNT9A RAC3 RABL6 FASN EIF4G1 RHOV MACROD1 PTPRU TBX1 HOXC12 ARHGAP39 SEMA3F NTF4
FOXC1
